# ZNF675 (zinc finger protein 675)

Organism: Homo sapiens
Source: ChEA3 tissue library, lymphatic
Content: genes co-expressed with the factor in samples of this tissue

Co-expressed genes (300):
FBXL20, ZNF43, ZNF788P, RC3H1, AGO3, TNRC6B, ZNF506, ZNF430, ZNF708, PGBD4, POU2F1, C12orf76, PIKFYVE, ZNF554, ZNF571, TRIM72, TMEM212, ZNF470, ZNF626, BRWD3, SLC35E3, ZNF141, ZNF652, ZNF611, ZNF264,
HNRNPA1P54, ZBTB24, PARD6B, ZNF850, ZNF8, TMEM154, TET3, CCDC30, USF3, CBL, ASH1L, SSH2, SNX27, KMT2A, ZNF791, ZNF891, LRP2BP, CHD2, PHC3, ZNF14, NPAP1, OLA1P3, REL, ZNF431, LCOR,
LRCH3, LCLAT1, SMG1, SETD2, ELK4, ZNF37A, FRRS1L, ZNF493, CCDC125, TUT4, IRGQ, TLR6, SBNO1, ZNF736, CDK12, ZNF793, CDKL5, NIPBL, CAMK1D, NIN, C12orf42, JMJD1C, SLC12A6, MTO1, NCMAP,
EP300, HELB, PRRC2C, BPTF, ACBD7, ZNF382, TSPAN10, EYS, NUAK2, ZNF737, ZNF585A, LRRC74B, TULP4, ZNF253, MAP3K2, ZNF814, KANSL1, GABPB2, RNFT2, STK4, MCM9, PCF11, ZNF490, ZBTB25, PIAS1,
INO80D, ZNF527, ASXL2, SLC60A2, SMCR8, BACH2, MAPKAPK5, MYCBP2, TET2, SULT1B1, USP34, AKAP13, FAM221A, ZNF483, PHLPP2, SIMC1, CEP350, RP11-307A17.2, PRDM2, KCNB1, OPRD1, ZNF445, ZNF552, KAT6A, ZNF829,
ZFP14, PDE6A, SLC16A10, LRIG2, ZNF714, ZBTB8B, OR7D2, SPEN, ALG11, ZNF440, CYB5R5, TCP11L2, ZNF273, PCDHA4, C4orf36, SETD5, SHISAL2A, ACOT11, ZNF721, SFXN2, ZNF525, KIAA2012, RSKR, PHACTR1, PHF3,
MARF1, DLEU1, INTS6, MYLK3, ALMS1, BRD10, ZNF549, CNOT1, MCF2L2, KIAA1328, FOXK1, NCOA3, PRR14L, USP6NL, DDX6, P2RX5-TAX1BP3, NANOG, MED13, EIF2AK3, GYG2P1, XPNPEP3, DENND4A, SLC16A7, MGA, ZNF347,
TMEM106A, NSD3, BOD1L1, AGO1, RNF169, ZNF417, TRIM38, MBD5, FCAR, ZNF26, CNR2, KMT2E, CSPG4P12, COA1, SCIMP, PPP5D1P, PDP2, CCSER1, ZNF766, RAD54L2, CNOT4, KMT2C, ZNF674, AFTPH, NDUFAF6,
SMCHD1, DOCK11, ARID1B, GSTO2, VPS53, USP24, MPV17L, RP5-1000K24.2, DAPP1, ZNF208, ZBTB20, BIRC6, ZNF471, RSF1, UTY, ZNF66, PCDHA10, XKR9, TMEM268, ATXN3, RP3-449O17.1, NPFFR1, BCL11A, FRK, COL19A1,
UGT8, RP11-124D2.7, ZNF585B, GATAD2B, TSGA10, ATP10B, LCN15, SLC26A8, MLANA, ZNF826P, L2HGDH, KLHL8, CYB5R4, KDM5A, RP11-10O17.1, FNIP1, SHISA9, ZNF93, ZNF774, GDAP2, ZNF782, ZNF587B, HINFP, ZNF556, SLC9A7,
DISP2, GMEB1, ANKRD44, SAG, BRAF, UBR5, GNRHR2, MTPAP, SETX, GCC2, ZNF808, ZNF738, ZNF557, CA5B, AGO2, HIVEP1, HLA-V, PPARA, TEX9, RESF1, EMC3-AS1, ATCAY, ZNF665, ZNF148, NSD1,
ZNF562, YLPM1, PFN1P2, PEX26, ZNF568, ZNF681, CHD7, CTD-2245F17.3, RAD51D, RP11-648O15.1, GPR37L1, RAB3IP, SIN3A, SMIM31, RP11-386I23.1, BCL2, RP11-44D5.1, MTF1, LMNTD1, CEP104, ZNF583, ETV6, ZNF91, CHST11, ATP9B
